Gene list: Pneumonia, Bacterial
Species: Homo sapiens
Database: Harmonizome dataset HuGE Navigator Gene-Phenotype Associations
Set type: phenotype
Association: gene-phenotype associations by automated GWAS curation
Measurement: genetic association by text-mining

Genes (18):
CASP12 CCL5 CD14 CFTR CXCL8 CXCR1 CXCR2 FCGR2A HSPA2 IFNG IFNL3 IL10 IL6 LTA MASP2 MBL2 TIMP1 TNF
